Organism: Candida albicans SC5314
Source: Gene Ontology annotations
Aspect: biological process
Evidence codes: IBA biological aspect of ancestor

Genes annotated directly (3):
- CAALFM_C104090CA (uncharacterized protein): involved in, IBA
- BUR2 (Bur2p): involved in, IBA
- CAALFM_C210700CA (uncharacterized protein): involved in, IBA

Further genes annotated to more specific terms (5):
CDC73 ESS1 CAALFM_C302260CA CAALFM_C700070CA TFG1

GO term: positive regulation of DNA-templated transcription, elongation
Any process that activates or increases the frequency, rate or extent of transcription elongation, the extension of an RNA molecule after transcription initiation and promoter clearance by the addition of ribonucleotides catalyzed by a DNA-dependent RNA polymerase.
Identifier: GO:0032786
Synonyms: positive regulation of DNA-dependent transcription, elongation; positive regulation of transcription elongation, DNA-dependent
Parent terms: is a regulation of DNA-templated transcription elongation; is a positive regulation of DNA-templated transcription
Regulates: positively regulates DNA-templated transcription elongation
Child terms with annotated genes: positive regulation of transcription elongation by RNA polymerase II (5)
